RO7293275
Homo sapiens, Probes & Drugs

Targets (4):
- HCN1 (hyperpolarization activated cyclic nucleotide gated potassium channel 1): inhibitor; cellular pActivity 7.32
- HCN2 (hyperpolarization activated cyclic nucleotide gated potassium and sodium channel 2): cellular pActivity 4.84
- HCN3 (hyperpolarization activated cyclic nucleotide gated potassium channel 3): cellular pActivity 5.34
- HCN4 (hyperpolarization activated cyclic nucleotide gated potassium channel 4): cellular pActivity 4.86
